# Influenza

Organism: Homo sapiens
Source: Harmonizome dataset DisGeNET Gene-Disease Associations
Set type: disease
Association: gene-disease associations curated from genetic association studies
Measurement: genetic association by data aggregation from genome-wide association and other genetic association studies

A viral infectious disease that results_in infection, located_in respiratory tract, has_material_basis_in Influenzavirus A, has_material_basis_in Influenzavirus B, or has_material_basis_in Influenzavirus C, which are transmitted_by droplet spread of oronasal secretions during coughing, sneezing, or talking from an infected person. It is a highly contagious disease that affects birds and mammals and has_symptom chills, has_symptom fever, has_symptom sore throat, has_symptom runny nose, has_symptom muscle pains, has_symptom severe headache, has_symptom cough, and has_symptom weakness. (Human Disease Ontology, DOID_8469)

Genes (786):
MYD88, CCL27, PAGR1, PRDX1, CENPF, NPL, MRC1, PDPK1, ANXA13, IL1B, PPARA, SHCBP1, BATF2, PKM, LRIT1, CCL8, SLC22A8, VPS28, UGT1A7, TRAF6, FLVCR1, EPX, GRN, CDK9, ATP2C1,
PLG, IFITM1, C5, HLA-C, UGT1A6, SOCS1, FPR2, HSPA14, IFI44L, PABPN1, APCS, SGTA, APOL6, AURKB, HACD1, IL33, EPCAM, GLB1, NPY, XIAP, SLC35A1, LAMC2, GORASP1, SIGLEC1, TLR10,
MX2, P2RX3, DDX5, TNFSF10, SLC20A1, CREM, KEL, CSF2, EIF2AK3, GAD1, CD44, ABCA3, BTBD8, CD38, TLR2, TNFRSF9, POLD1, CPSF4, FLT3LG, RPS19, PTGS2, TRIM22, IFIT1, KRT31, ALB,
IFIT3, TNNI3, AKR1C4, CHD6, GABPA, CXCL2, ITGB2, TRIM3, NLRX1, OAS3, P2RX2, LAMP1, F2RL1, CALCR, PKD1, PRPF18, IL17RA, PRKAA2, PSMD10, MYOM2, LAG3, C6, RNF19A, AKT1, NUP93,
INSRR, BCAM, MUC15, ST6GAL1, KDM6A, NR4A1, GLDC, SMU1, SATB1, CASZ1, POLDIP2, AREG, PRKCD, CHP1, IL27, CAMK2B, TBK1, ABCB1, CEL, ILF3, ADAR, PSMB8, GRAP2, EBI3, P2RY1,
ADAMTS7, MATN1, PBRM1, S1PR1, IFI27, IFNAR1, SPHK1, CD79A, POLR2A, CXCR5, AICDA, DHX9, GPS1, ZBTB25, IL1A, TRAM1, FRMD7, MUC1, F2R, TNC, CXCL9, WNK4, MIP, HMGCR, HEATR6,
ABL1, PADI4, WNK1, CTHRC1, LILRB1, CD9, HERC6, HAMP, PHB1, CLEC7A, OASL, PROC, ST14, PITX1, POTEF, B4GALNT2, IFI44, PAX5, MAPK14, WNT3A, XCL1, TREML4, EGF, IFI6, IL7R,
CCL3, CXCR4, TARS2, CCL28, PDIA3, C4BPA, PTF1A, SYT1, GALNS, CCND3, IVNS1ABP, MYO1G, SAFB, PSMD4, PTAFR, TMED7, DISC1, TPPP, HPD, TRIM69, ABO, FOXP3, NRSN1, DNM1, C5AR1,
BEST1, IL10, BET1, ANP32B, UGT1A5, VCP, BST2, TLR7, LOC102724023, POLR2B, RTP4, PEBP1, P2RY2, ICAM1, PRPF8, RTN3, TNFRSF8, KPNA1, USP18, S100A8, TLR9, HSPD1, IFNA1, NFKBIB, ST3GAL3,
ERVW-1, ECD, PTPN22, HP, ATF3, CLCN7, PF4, GRP, CCL2, CTLA4, LANCL2, VHLL, TNFSF13B, XAF1, ANXA2, UBE2L6, PPBP, PRSS8, MAVS, MPL, BAG1, ISG20, SERPINH1, STAT1, PARP12,
KLRD1, IL6, DNALI1, EIF4E, PCSK7, CD274, OAS1, PLSCR1, DHX58, UGT1A10, ACE2, ZMPSTE24, CHPT1, RIDA, LOC102724971, DPEP1, IL36R, MFAP1, TNFRSF18, CDC42, IRF3, EGFLAM, GLA, SARDH, ARHGAP45,
P2RX5, ISYNA1, CD19, IL4R, TLR5, JAK3, PDGFRB, TRIM28, VASP, CD40LG, IL18, CASP1, LY6E, NTN1, MSR1, TRIM41, SARS1, RIGI, EPHB2, CD69, ANXA1, GOSR1, SLC27A4, NT5E, POU1F1,
C3, NT5C2, C6orf47, CBLIF, PRDM1, HSPA4, MAK16, NR1I2, STAT3, SRSF3, DLL1, TLR8, IL3, KLF6, DEFB103B, SOD1, CAP1, NCR2, MT-CO1, HLA-DRB1, CD80, PRDX2, TARS3, MCF2L, NEU1,
CCL11, PIK3CD, NOD2, RIPK3, SMS, ESCO2, CSF3, CTCF, CCL4, ALYREF, RSAD2, MBP, CLEC5A, MIF, AIMP2, DMRTA1, IKBKE, TMED5, CCK, P2RX4, CASP8, UCK2, NLRC4, TOP1, THBS1,
CCL4L1, MAP3K5, CLEC10A, TOR1B, MEFV, RAB5A, HLA-DQB1, IL18R1, ABCB6, NLRP3, GOLPH3, KLRB1, PIK3CA, HERC5, PPIA, ABCA1, OSM, LNPEP, TXN, GSTO1, SLC46A1, TTR, DHFR, GATAD2B, TIMP1,
IRF7, SRRM2, IL22RA2, CYLD, SNAI1, IL31RA, AGA, CKAP4, GZMB, TICAM2, B3GNT3, NFKBIL1, MPO, PRM3, LAMP3, SEC14L2, PIK3CB, CFH, DEFA1, EIF4G2, CXCR1, GSTP1, GH1, DDOST, CFDP1,
NDFIP1, VIM, ICOS, S100A11, CTNNB1, KRT5, UGT1A4, LOC101929726, PRTN3, IFNA6, TRIM25, B3GAT1, BCL2, ZCCHC2, PSMD2, MALT1, SH2D1A, CISH, IL4, DAP, ANP32A, TERT, NHS, IL2, TLR4,
IL17A, CD207, BPIFA1, CREB1, ACTB, PLS1, FGF2, ALDH2, CXCR2, UGT1A1, RAB7B, ARSF, STING1, IL2RA, CSF3R, DLAT, IL37, PECAM1, SAMD9, NCR1, CCR2, P2RX6, IFNL3, GATD3, ABHD2,
DEFB1, EIF4A1, CXCL3, IFIH1, BCAP31, BCL6B, ATG7, CXCR3, CD2, RAB39B, MX1, SNRNP200, TGFB1, P2RX7, CR2, DDX60, LIF, INSR, SLC27A5, PKP2, VTN, SPINT1, TARS1, IL17C, ACP3,
SCGB3A1, RARB, TICAM1, HSPA8, PPIE, RNASE1, SEMA6A, SETDB1, JTB, ASZ1, APC, NAGA, CRK, PAM, MUC5AC, PRMT1, KHDRBS1, MAPK8, CD14, IFNL1, KLRC2, MORC3, DEFB103A, IFNAR2, STAT2,
GATA3, ESR1, RUNX1T1, MCU, CFTR, RPE65, PARP9, EIF2AK2, KLK5, IFNA13, ST13, HNRNPK, GAPDH, CCL4L2, SDS, TMED7-TICAM2, MT-CO2, GGTLC3, ATN1, CCR7, CXCL8, CRLF3, CXCL1, PTGS1, ITGAE,
CLK1, HNF1A, AIM2, ITGAM, KLRG1, IFNG, NOS2, GPT, GPI, TMBIM6, SRSF1, SOCS3, RBMS3, CAV1, PPP1R12A, TRAF3, FN1, IL32, LSAMP, CARD14, TDRD7, LOC102723407, HMGB1, CFAP97, IFNB1,
IGF1, AP2M1, IL23A, IL17D, FLNA, TIRAP, DDX3X, DPF2, ROBO3, EGFR, OAS2, PRKAB1, MMP9, CD163, IFNGR1, GINS4, HLA-A, CLEC9A, GZMA, IL24, CALCOCO2, CD177, HPGDS, RAG1, SERPINB6,
RAB11A, TCF7, KIR2DL1, RELA, POLD3, DYNC1LI1, BCR, H1-2, IRAK3, MBL2, IL15, IFITM3, MARCHF1, CDSN, XPO1, CD248, SORBS1, BCL6, UVRAG, SIRT1, TNMD, BIRC3, SUGP1, MYDGF, SOCS5,
UGT1A3, IFIT2, MED1, TMED2, PTPN11, CNOT4, PTEN, MPPE1, TP53, SPOCK2, BACE1, TREX1, WDTC1, TNFSF9, IRF4, TRIM14, ENAH, DHRS2, SPHK2, AHSA1, PTK2, GEMIN4, ALK, KPNA4, SH3GLB2,
CPVL, KRT32, IL13, NUDT11, CD81, ENO1, IL5, PAK1, NXF1, UGT1A8, MAP2K6, PTBP1, CD27, MUC5B, SCO2, USP11, MAPK1, GATA2, OTUD4, TNF, SERPING1, FURIN, HLA-B, SEA, SRSF2,
UGT1A9, PER2, IFNA2, PRNP, NFE2L2, SPR, ARHGAP21, RTL1, ZBP1, CCNT1, ARIH1, DDIT4, CD86, DDX41, MAX, DOCK3, TLR3, DYNC1LI2, CMPK1, PDE7A, PRSS57, SON, PIK3CG, PLK4, SLC9A6,
RNPC3, BDNF, XCR1, CDKN1B, MBTPS1, NR4A3, NLRC5, IL7, IFI35, NAT2, MBD1, CD55, UNC93B1, RBM45, PA2G4, FUT2, MAPKAPK2, LGALS9, EIF4G1, HOPX, RARA, CRP, MPRIP, CDK1, SELL,
CASP10, HLA-DPB1, P2RX1, SLC5A5, FCN2, CLDN2, GRSF1, PRKAA1, SAG, LTA, KPNA3, LPO, HES1, ITGB7, AHR, EIF4A2, KLK1, APRT, ISG15, GBP1, CCL5, TMPRSS11D, IRF9, CCR5, IL22RA1,
CXCL10, TAP1, CD1A, GAST, JAG1, GAL3ST1, SDC1, SGK3, WAS, HSPB3, SUGT1, TRIM56, PLAAT4, DDX39B, BAMBI, RAB7A, MAP2K7, SFTPD, IFIT5, CPT2, SFTPB, IL22, HMOX1, TNFAIP6, FYB1,
TP63, SRL, BACE2, ANXA6, SMAD3, DOT1L, FOLH1, EPHA3, NMS, TMPRSS2, ZMYND10, SARS2, PACC1, CXCR6, PNO1, IL17F, TECR, VEGFA, TYR, CD48, PPARG, MTSS2, CASP3, IPO5, KRT10,
SERPINE1, GGT1, TNFRSF4, DHDDS, BRD4, MMUT, MLANA, HCRT, CD28, CES1, GLRX

Link: https://www.disgenet.org/browser/0/1/0/C0521839
